Organism: Sus scrofa
Source: Gene Ontology annotations
Aspect: molecular function
Evidence codes: IBA biological aspect of ancestor; IEA electronic annotation; ISS sequence or structural similarity

Genes annotated directly (3):
- GAD1: enables, IEA; IBA; ISS
- GAD2: enables, IEA; IBA
- LOC110261667: enables, IBA

GO term: glutamate decarboxylase activity
Catalysis of the reaction: L-glutamate = 4-aminobutanoate + CO2.
Identifier: GO:0004351
Parent terms: is a carboxy-lyase activity
